Organism: Mus musculus
Source: Enrichr library MGI Mammalian Phenotype Level 4 2024
Set type: genes associated with a phenotype
Resource: http://www.informatics.jax.org/

Genes (39):
Adam17 Adgra2 Aggf1 Amot Arap3 Arid1b Cav1 Cc2d1a Ccdc134 Ccm2 Clec1b En1 Fbxw7 Flnb Flvcr2 Fzd4 Itgb8 Kidins220 Lif Llgl1 Mmp25 Myh9 Ndp Ndufs4 Nrp1
Otulin Pik3ca Pkd1 Pros1 Psen1 Pten Pthlh Rapgef1 Rpgrip1l Rsph9 Syk Tnfrsf21 Vegfa Wnk1

Gene set: Abnormal Brain Vasculature Morphology MP:0004950
